# behavioral response to nutrient

Organism: Rattus norvegicus
Source: Gene Ontology annotations
Aspect: biological process
Evidence codes: IEA electronic annotation; ISO sequence orthology

Any process that results in a change in the behavior of an organism as a result of a nutrient stimulus.

Genes annotated directly (1):
- Slc16a1 (solute carrier family 16 member 1): involved in, IEA; ISO

Identifier: GO:0051780
Synonyms: behavioural response to nutrient
Parent terms: is a behavior; part of response to nutrient
